Organism: Bos taurus
Source: Gene Ontology annotations
Aspect: biological process
Evidence codes: IBA biological aspect of ancestor; IEA electronic annotation; ISS sequence or structural similarity

Genes annotated directly (5):
- CASP8AP2 (caspase 8 associated protein 2): involved in, IBA; IEA
- DDX47 (DEAD-box helicase 47): involved in, ISS; IEA
- FADD (Fas associated via death domain): involved in, ISS; IEA
- GABARAP (GABA type A receptor-associated protein): involved in, ISS; IEA
- TNF (tumor necrosis factor): involved in, IBA

Genes annotated directly: involved in, IEA (6):
BLOC1S2, CASP8, DAXX, DELE1, IL18, TRADD

Further genes annotated to more specific terms (1):
LOC510798

GO term: extrinsic apoptotic signaling pathway via death domain receptors
The series of molecular signals in which a signal is conveyed from the cell surface to trigger the apoptotic death of a cell. The pathway starts with a ligand binding to a death domain receptor on the cell surface, and ends when the execution phase of apoptosis is triggered.
Identifier: GO:0008625
Synonyms: induction of apoptosis via death receptors
Parent terms: is a extrinsic apoptotic signaling pathway
Child terms with annotated genes: TRAIL-activated apoptotic signaling pathway (3)
